Structure: P11.p
Species: Caenorhabditis elegans
Database: Alliance of Genome Resources curated wild-type expression
Description: descendent cell of P11, posterior
Identifier: WBbt:0006899
Parent terms: is a post-embryonic cell

Genes expressed here (17):
- lin-12 (lin-12/Notch intracellular domain): (Nematoda Life Stage, in situ reporter) PMID:23305862
- lin-17 (Frizzled-4): (Nematoda Life Stage, in situ reporter) PMID:8804313; (L3 larva Ce, in situ reporter) PMID:19154732
- lin-14 (Protein lin-14): (Nematoda Life Stage, immunohistochemistry) PMID:2922060; (Nematoda Life Stage, immunohistochemistry) PMID:1916265
- bar-1 (Beta-catenin/armadillo-related protein 1): (L2 larva Ce, in situ reporter) PMID:19154732; (L1 larva Ce, in situ reporter) PMID:19154732; 1 more
- cki-1 (Cyclin-dependent kinase inhibitor 1): (Nematoda Life Stage, in situ reporter) PMID:17251264
- eor-2 (EOR-2): (Nematoda Life Stage, in situ reporter) PMID:12130541
- eor-1 (C2H2-type domain-containing protein;Zinc finger protein): (Nematoda Life Stage, in situ reporter) PMID:12130541
- mig-5 (Segment polarity protein dishevelled homolog mig-5): (Nematoda Life Stage, in situ reporter) PMID:16899238
- ref-2 (Zinc finger transcription factor ref-2): (Nematoda Life Stage, immunohistochemistry) PMID:12091304
- nhr-25 (Nuclear hormone receptor family member nhr-25): (Nematoda Life Stage, in situ reporter) PMID:15314147
- lin-31 (Protein lin-31): (Nematoda Life Stage, immunohistochemistry) PMID:9604932
- ddb-1 (DNA damage-binding protein 1): (Nematoda Life Stage, in situ reporter) PMID:17145765
- ceh-20 (Homeobox protein ceh-20): (Nematoda Life Stage, in situ reporter) PMID:15750187
- sur-2 (Mediator of RNA polymerase II transcription subunit 23): (Nematoda Life Stage, in situ reporter) PMID:7557379
- mab-5 (Homeobox protein mab-5): (Nematoda Life Stage, immunohistochemistry) PMID:8103754
- ect-2 (Protein ECT2): (Nematoda Life Stage, in situ reporter) PMID:16170304
- eps-8 (SAM domain-containing protein;SH3 domain-containing protein): (Nematoda Life Stage, in situ reporter) PMID:16688213
